GO term: nuclear division
Species: Schizosaccharomyces pombe
Database: Gene Ontology annotations
Description: The division of a cell nucleus into two nuclei, with DNA and other nuclear contents distributed between the daughter nuclei.
Identifier: GO:0000280
Parent terms: is a organelle fission
Child terms with annotated genes: meiotic nuclear division (130); mitotic nuclear division (104)
Aspect: biological process
Evidence codes: IBA biological aspect of ancestor; IEA electronic annotation

Genes annotated directly (3):
- atb2 (tubulin alpha 2): involved in, IBA
- cut1 (separase): involved in, IEA
- nda2 (tubulin alpha 1): involved in, IBA

Further genes annotated to more specific terms (186):
alp14, alp4, alp6, alp7, apc14, apc5, ark1, arp1, arp10, ase1, ask1, atf1, bir1, bqt1, bqt2, bqt3, bqt4, bub1, bub3, cam1, ccq1, cdc13, cdc2, clp1, cmp7,
cnd1, cnd2, cnd3, cnp1, cnp20, cnp3, crs1, csi1, csm1, ctp1, cut14, cut2, cut20, cut3, cut4, cut6, cut7, dad1, dad2, dad3, dad4, dad5, dam1, dbl2, dhc1,
dic1, did2, did4, dis1, dlc1, dlc2, dli1, dmc1, duo1, eme1, ept1, fas2, fbh1, fml1, gtb1, hhp1, hhp2, hht1, hht2, hht3, hop1, hrk1, hta1, hta2, jnm1,
klp2, klp5, klp6, klp9, kms1, lem2, les1, mad1, mal3, mcp6, mcp7, mde2, mde4, mek1, meu13, meu32, mhf1, mhf2, mis12, mis13, mis14, mis20, mis4, mis6, moa1,
mph1, mre11, msd1, msh3, mto1, mug20, mug5, mus81, myo1, mzt1, nbl1, nda3, ndc80, nnf1, nse1, nsk1, nuc2, nuf2, num1, paa1, par1, pcp1, pcr1, pds5, peg1,
pic1, pim1, pkl1, pli1, plo1, ppa2, psm3, ptp4, rad16, rad21, rad31, rad50, rad51, rad54, rad55, rad57, raf1, rap1, rdh54, rdl1, rec10, rec11, rec12, rec15, rec24,
rec25, rec27, rec6, rec7, rec8, rem1, rik1, rlp1, sad1, sfr1, sgo1, sgo2, skp1, sos7, spc19, spc24, spc25, spc34, spc7, spo4, spo5, spo6, ssm4, swi5, swi6,
taz1, tel1, top1, top2, vps20, vps24, vps32, vps4, wdr8, wip1, wpl1
